Organism: Rattus norvegicus
Source: Rat Genome Database disease ontology annotations
Evidence codes: ISO sequence orthology

Genes annotated directly (1):
- Mrps16 (mitochondrial ribosomal protein S16): ISO from CTD; ISO from OMIM

Disease: combined oxidative phosphorylation deficiency 2
A combined oxidative phosphorylation deficiency that has material basis in homozygous or compound heterozygous mutation in the MRPS16 gene on chromosome 10q22.2.
Identifier: DOID:0111483
Synonyms: agenesis of corpus callosum with dysmorphism and fatal lactic acidosis; COMBINED OXIDATIVE PHOSPHORYLATION DEFECT TYPE 2; COXPD2; MRPS16-RELATED CONDITION
Parent terms: is a autosomal recessive disease; is a combined oxidative phosphorylation deficiency; is a lactic acidosis; is a Agenesis of Corpus Callosum; is a Craniofacial Abnormalities
